Maturation Of Protein 3A R-HSA-9683673
Homo sapiens, Enrichr library Reactome 2022

Set type: genes taking part in a curated pathway
Resource: https://reactome.org/download-data

Genes (9):
- GALNT1 (polypeptide N-acetylgalactosaminyltransferase 1)
- ST3GAL1 (ST3 beta-galactoside alpha-2,3-sialyltransferase 1)
- ST3GAL2 (ST3 beta-galactoside alpha-2,3-sialyltransferase 2)
- ST3GAL3 (ST3 beta-galactoside alpha-2,3-sialyltransferase 3)
- ST3GAL4 (ST3 beta-galactoside alpha-2,3-sialyltransferase 4)
- ST6GAL1 (ST6 beta-galactoside alpha-2,6-sialyltransferase 1)
- ST6GALNAC2 (ST6 N-acetylgalactosaminide alpha-2,6-sialyltransferase 2)
- ST6GALNAC3 (ST6 N-acetylgalactosaminide alpha-2,6-sialyltransferase 3)
- ST6GALNAC4 (ST6 N-acetylgalactosaminide alpha-2,6-sialyltransferase 4)
